Disease: hearing loss, autosomal recessive 120
Species: Homo sapiens
Database: GenCC gene-disease validity submissions
Identifier: MONDO:0859374

Genes (1):
- MINAR2 (membrane integral NOTCH2 associated receptor 2): limited (autosomal recessive, Ambry Genetics); strong (autosomal recessive, PanelApp Australia) PMID:35727972; strong (autosomal recessive, ClinGen) PMID:35727972 PMID:36317962
